Organism: Homo sapiens
Source: miEAA, NPInter precursor

microRNAs (2):
hsa-mir-148b hsa-mir-24-1

microRNA set: EXOC1
